Gene set: PMC3279640 F1
Species: Homo sapiens
Database: Enrichr library PFOCR Pathways 2023
Study: PMC3279640
Set type: genes read from a pathway figure of a published paper
Resource: https://pfocr.wikipathways.org/

Genes (21):
DHH, WNT4, EMX2, FST, WT1, SRY, LHX9, GATA4, AR, CBX2, SOX8, FGF9, PGD, MAP3K4, NR5A1, FGFR1, SOX9, CYP19A1, AMH, DMRT1, RSPO1
